# ZFHX2 (zinc finger homeobox 2)

Organism: Homo sapiens
Source: ChEA3 tissue library, colon
Content: genes co-expressed with the factor in samples of this tissue

Co-expressed genes (300):
RFX7, RP11-460E7.8, PHC1P1, CEP170, ZNF609, SRRM4, MTCO1P1, INPP5F, SLC35B4, TENM4, BSN, IKZF4, EIF4E1B, FHOD3, WWC2, AC009299.4, VSX2, HCN4, CLASP1, OR2T7, CCDC88A, SHISA7, TANC2, FGF17, TLCD5,
SPEM1, MLLT11, CBL, ZDHHC22, CACHD1, WNK1, ASPNAT, ST8SIA2, TEX13B, ERVW-2, CYP2F1, YLPM1, FAM180B, WASF1, GSK3B, NUCLEOLINP2, ZKSCAN8, MTCL2, CLEC4F, FAM234B, USP36, PGAM1P7, SETD5, MEX3A, SACS,
SDR42E1P5, PRR30, TTYH2, SYT1, GS1-600G8.4, E2F4P1, OR7E136P, HEATR6, GPR179, FAM186B, TRPC5, ATXN2, MLLT10, GALNT13, TMEM178B, MRAS, PIANP, GOLGA8K, RPL5P21, DDX18, USP17L6P, PPP4R4, BCORL1, KLF3P1, R3HDM1,
HMGXB4, SH2D5, ZFHX4, GPR139, CYP2A7P1, GABRP, PHF8, CBX5, MTCYBP13, CACNA1B, MEIS3, IL36B, AC073135.4, SLC41A1, RAB3B, CCND1, HUWE1, POM121C, YEATS2, GATAD2B, ABI2, HNRNPA3P13, MC2R, RP11-1109M24.13, IPO9,
GLI2, MTATP6P17, DIRAS1, USP17L9P, ST8SIA3, TP53BP2, HIPK2, SSX5, IRX3, NAV3, UCHL1, MFRP, ANKRD13B, AR, MTCO3P35, SYT2, RP11-674I16.1, MUC15, ACVR2B, IL9RP2, NALF2, TECTA, CELSR2, USP46, WASF3,
TUBB, CRIPTOP6, EXTL3, ZNF618, OR2T34, MTCO2P31, ZNF280C, MGAT5B, ARK2C, MTND1P16, JARID2, OR10D3, RAB36, EPG5, SPATA31A3, CCL3L1, ST18, GREB1L, GAREM2, SPC25, POM121, SAMD4B, MTND4P22, CTTNBP2, FXR1,
SPIRE1, GTF3C1, AL137860.1, ZNF142, BTF3L4, OR7E8P, OCLM, AC005255.6, KCTD9P1, TMEFF1, IRX5, NUDT11, ARNT2, KRTAP10-5, EBAG9P1, BPIFB6, OR52J1P, RP11-927P21.6, SPATA31D1, APLP1, STOX2, KIAA1549, PNMA2, SLITRK1, SCRN1,
CCDC160, AC008565.1, DNAJB8, IGHEP2, APEX1, UBL4B, NFAT5, PPM1E, MVB12B, SCAF4, KDM2B, RIMS1, SMARCA4, PSMD8P1, UBAP2L, SIX4, CHML, KCTD9P3, GREB1, CDH4, BDNF, PRRC2C, TTLL9, BACE1, DPF1,
CH17-8C20.5, CCDC140, PRR36, CTD-2010I16.1, CDH22, QSER1, PTPRS, ERCC6, ERC1, SERPINE2, ZMYM3, DCBLD2, RP11-553D4.2, ITGA11, AC026369.1, ABCC1, MTCYBP23, MTRNR2L6, SEPTIN3, DSE, U82671.8, GS1-388B5.1, ZNF804A, NONO, MUC16,
KRTAP4-11, GRK3, FCGR2C, RBPJ, HLA-DRB9, LMX1B, NAV1, ATP6V1G2, TEAD1, FZD2, RAI1, GPR173, CSNK2A2, MED13L, POLR1A, SH3PXD2B, ENTREP3, RBM26, NANOGP4, ZBTB12, HLA-DRB8, CLCN6, DNMT3B, LOXL3, PPP1R26P5,
GID4, GPC2, CBX1, NLGN2, ZC3H13, RGS20, CCNJ, NAA25, RP11-98J23.1, CCDC136, TMEM132A, VCAN, STX2, NAP1L4P1, PAX2, RBFOX2, HTR1DP1, MTCO1P48, KIAA1958, SIGLEC29P, ATP11A, PPP1R3C, LRRC17, RP11-18B3.3, PCNX2,
MAPT, OR4A14P, MYCBP2, ZBTB39, DCAF7, C17orf107, DDX10, C10orf53, NPHP4, RNF111, SBK1, ERVV-2, ZNF532, TICRR, PDLIM1P4, DLG4, TUBB4A, OR4F14P, MSANTD3-TMEFF1, MAMLD1, TAF3, GLP1R, RP11-989E6.11, AC068491.3, MOB1B
